GO term: dosage compensation by inactivation of X chromosome
Species: Rattus norvegicus
Database: Gene Ontology annotations
Description: Compensating for the two-fold variation in X-chromosome:autosome ratios between sexes by heterochromatin formation leading to a global inactivation of all, or most of, the genes on one of the X-chromosomes in the XX sex.
Identifier: GO:0009048
Synonyms: X chromosome inactivation
Parent terms: is a sex-chromosome dosage compensation; is a heterochromatin formation
Child terms with annotated genes: random inactivation of X chromosome (13); inactivation of paternal X chromosome by genomic imprinting (2)
Aspect: biological process
Evidence codes: IEA electronic annotation; ISO sequence orthology; ISS sequence or structural similarity

Genes annotated directly (6):
- Lrif1 (ligand dependent nuclear receptor interacting factor 1): involved in, ISS; ISO
- Macroh2a1 (macroH2A.1 histone): acts upstream of or within, ISO
- Macroh2a2 (macroH2A.2 histone): acts upstream of or within, ISO
- Mettl3 (methyltransferase 3, N6-adenosine-methyltransferase complex catalytic subunit): involved in, IEA; ISO
- Smchd1 (structural maintenance of chromosomes flexible hinge domain containing 1): involved in, IEA; ISO
- Ythdc1 (YTH N6-methyladenosine RNA binding protein C1): involved in, ISS; ISO

Genes annotated directly: involved in, ISO (4):
Hnrnpu, Kat8, Rbm15, Rbm15b

Further genes annotated to more specific terms (13):
Hnrnpk, Pcgf3, Prdm14, Lbr, Spen, Ncor2, Hdac3, Brca1, Jarid2, Cdyl, Rlim, Pcgf5, Suz12
